heterochromatin-nuclear membrane anchor activity
Schizosaccharomyces pombe, Gene Ontology annotations

Binding to heterochromatin and the nuclear inner membrane, in order to establish and maintain the heterochromatin location and organization.

Identifier: GO:0062239
Synonyms: heterochromatin-nuclear membrane tether activity; nuclear membrane-heterochromatin anchor activity; nuclear membrane-heterochromatin tether activity
Parent terms: is a chromatin-nuclear membrane anchor activity
Aspect: molecular function
Evidence codes: EXP inferred from experiment; IDA direct assay

Genes annotated directly (3):
- amo1 (nuclear rim protein Amo1): enables, EXP (part of subnuclear spatial organization of silent mating-type cassette heterochromatin) PMID:31883795
- lem2 (LEM domain nuclear inner membrane protein Heh1/Lem2): enables, EXP (happens during mitotic interphase; part of attachment of telomeric heterochromatin to nuclear envelope) PMID:22540024; IDA (occurs in chromosome, subtelomeric region; part of attachment of telomeric heterochromatin to nuclear envelope) PMID:26744419
- man1 (LEM domain-containing protein Man1): enables, EXP (happens during mitotic interphase; part of attachment of telomeric heterochromatin to nuclear envelope) PMID:22540024
